# lateral ventricle subependymal layer

Organism: Mus musculus
Source: Alliance of Genome Resources curated wild-type expression
Aspect: anatomical structure

Genes expressed here (8):
- Ptprz1 (protein tyrosine phosphatase receptor type Z, polypeptide 1): (TS28, RNA in situ) PMID:8387522
- Foxj1 (forkhead box J1): (TS28, immunohistochemistry) PMID:21697387; (TS28, RNA in situ) PMID:21697387
- Tubb3 (tubulin, beta 3 class III): (TS28, immunohistochemistry) PMID:19923274
- Gfap (glial fibrillary acidic protein): (TS28, immunohistochemistry) PMID:19923274; (TS28, immunohistochemistry) PMID:17604699
- Tspyl2 (TSPY-like 2): (TS28, immunohistochemistry) PMID:16374801
- Tert (telomerase reverse transcriptase): (TS28, RT-PCR) PMID:19923274; (TS27, RT-PCR) PMID:19923274
- Nes (nestin): (TS28, immunohistochemistry) PMID:17604699
- Neo1 (neogenin): (TS28, immunohistochemistry) PMID:17604699

Identifier: EMAPA:35489
Parent terms: part of lateral ventricle
